Organism: Caenorhabditis elegans
Source: WormEnrichr library GO Biological Process AutoRIF Predicted zscore
Set type: genes predicted for the term from their co-expression with genes already linked to it

Genes (200):
fbxa-152, M03C11.1, srsy-2, pdf-1, T28D6.5, odr-10, scd-2, acr-19, daf-5, nlp-80, C03H5.6, H01G02.3, C34B4.3, shw-1, nep-11, rgs-6, nlp-8, unc-7, gpr-158, unc-9, snet-1, marc-5, T27A10.2, nlp-1, F20D6.8,
F10E7.9, R13H7.2, ida-1, cest-19, kvs-3, drn-1, T13A10.2, amt-3, K02F2.5, npr-29, lite-1, npr-7, ubc-21, sul-2, snt-3, fbxa-222, nhr-6, apt-9, cpna-4, F25E5.16, F19C6.3, nrsn-1, trp-2, fbxa-24, nlp-99,
dyn-1, cab-1, F58H1.7, kcnl-3, ncx-4, dmsr-1, nlp-14, ckr-2, pdf-2, gar-2, unc-10, cho-1, ssr-2, flp-12, eat-4, zig-5, npr-2, egl-21, sbt-1, mec-18, flp-18, sipa-1, abts-3, glb-24, cmk-1,
twk-17, cpna-5, VM106R.1, nlp-13, nca-2, dmsr-6, npr-3, H10E21.5, ZC581.9, lgc-57, snn-1, lgc-56, rbf-1, aexr-3, clh-2, nssp-70, gpa-2, pde-1, F21D12.3, nlp-18, ptl-1, egl-47, arrd-6, nssp-61, DH11.5,
trk-1, unc-79, dmsr-8, tbc-8, syd-1, frm-8, seb-3, glb-23, dgk-5, snt-4, cpx-2, flp-15, rga-6, dop-1, nanp-1, dgk-3, gpa-3, T28B11.1, npr-25, pdfr-1, unc-2, flp-1, unc-108, dop-2, pll-1,
acy-2, glc-3, F54C9.7, tyra-3, rab-3, bug-1, unc-25, F53C3.5, Y54G2A.26, kvs-2, npr-43, crf-1, sue-1, kcnl-1, xbx-5, jip-1, T04C9.1, F54G2.1, npr-18, cah-6, flp-19, nrx-1, unc-103, gpa-7, nssp-10,
flp-11, nssp-80, T07F12.4, npr-16, mfsd-6, exp-2, T09B9.3, jnk-1, kcnl-4, droe-4, sta-1, K11H12.9, T12A7.2, nep-26, pghm-1, olrn-1, daf-37, lgc-38, prhg-1, lgc-58, cwp-5, R02F11.2, rimb-1, frpr-18, mgl-3,
fmil-1, Y53F4B.12, kcnl-2, cal-4, cdka-1, arcp-1, qui-1, dop-5, cha-1, pde-3, ilcr-1, F20A1.4, flp-7, dhs-17, flp-9, gpcp-1, ckk-1, ZC443.4, cah-2, glb-25, K09E4.4, npr-27, nlp-55, aex-6, nssp-23

Gene set: peptide biosynthetic process (GO:0043043)
